Organism: Rattus norvegicus
Source: Gene Ontology annotations
Aspect: biological process
Evidence codes: IDA direct assay; IEA electronic annotation; IMP mutant phenotype; ISO sequence orthology; ISS sequence or structural similarity

Genes annotated directly (7):
- Grm6 (glutamate metabotropic receptor 6): involved in, ISS; IEA; ISO
- Agtr1a (angiotensin II receptor, type 1a): involved in, IMP PMID:15569855
- P2rx1 (purinergic receptor P2X 1): involved in, IDA PMID:12237343
- Ms4a1 (membrane spanning 4-domains A1): involved in, IEA; ISO
- Adrb2 (adrenoceptor beta 2): involved in, IDA PMID:11408541; IEA
- P2rx5 (purinergic receptor P2X 5): involved in, IDA PMID:12237343
- Adrb1 (adrenoceptor beta 1): involved in, IDA PMID:11408541; IEA

GO term: positive regulation of calcium ion import across plasma membrane
Any process that activates or increases the frequency, rate or extent of calcium ion import across plasma membrane.
Identifier: GO:1905665
Synonyms: up regulation of calcium ion import across plasma membrane; up-regulation of calcium ion import across plasma membrane; upregulation of calcium ion import across plasma membrane
Parent terms: is a positive regulation of calcium ion import; is a positive regulation of calcium ion transmembrane transport; is a regulation of calcium ion import across plasma membrane
Regulates: positively regulates calcium ion import across plasma membrane
